aminopeptidase activity (GO:0004177)
Homo sapiens, miEAA, GO Annotations indirect mature

microRNAs (253):
hsa-miR-1470, hsa-miR-548aj-5p, hsa-miR-4284, hsa-let-7c-5p, hsa-miR-885-3p, hsa-miR-4667-3p, hsa-miR-34a-5p, hsa-miR-320a-3p, hsa-miR-5693, hsa-miR-6895-3p, hsa-miR-216a-3p, hsa-miR-374a-3p, hsa-miR-7108-5p, hsa-miR-3153, hsa-miR-6778-3p, hsa-miR-539-5p, hsa-miR-4722-5p, hsa-miR-138-5p, hsa-miR-6770-5p, hsa-miR-1253, hsa-miR-133a-5p, hsa-miR-6804-5p, hsa-miR-181b-5p, hsa-miR-500b-5p, hsa-miR-185-5p,
hsa-miR-3189-3p, hsa-miR-8080, hsa-miR-6739-5p, hsa-miR-5007-3p, hsa-miR-6783-5p, hsa-miR-101-5p, hsa-miR-8069, hsa-miR-562, hsa-miR-6822-5p, hsa-miR-485-3p, hsa-miR-3163, hsa-miR-152-3p, hsa-miR-24-3p, hsa-miR-4684-5p, hsa-miR-124-3p, hsa-miR-144-5p, hsa-miR-10a-5p, hsa-miR-6760-5p, hsa-miR-143-3p, hsa-miR-7977, hsa-miR-500a-5p, hsa-miR-4421, hsa-miR-362-3p, hsa-miR-873-5p, hsa-miR-1250-3p,
hsa-miR-4469, hsa-miR-128-3p, hsa-miR-4791, hsa-miR-4502, hsa-miR-6749-3p, hsa-miR-6894-3p, hsa-miR-18a-3p, hsa-miR-5701, hsa-miR-26a-5p, hsa-miR-629-5p, hsa-miR-4534, hsa-miR-298, hsa-miR-516a-5p, hsa-miR-1272, hsa-miR-219b-3p, hsa-miR-92a-3p, hsa-miR-512-3p, hsa-miR-5697, hsa-miR-4676-5p, hsa-miR-1307-3p, hsa-miR-5692a, hsa-miR-4633-5p, hsa-miR-6856-5p, hsa-miR-6858-3p, hsa-miR-5680,
hsa-miR-6741-5p, hsa-miR-4797-5p, hsa-miR-761, hsa-miR-575, hsa-miR-4652-3p, hsa-miR-6873-3p, hsa-miR-5705, hsa-miR-744-5p, hsa-miR-4802-5p, hsa-miR-379-5p, hsa-miR-153-5p, hsa-miR-4804-3p, hsa-miR-4638-5p, hsa-miR-3689b-5p, hsa-miR-491-3p, hsa-miR-143-5p, hsa-miR-3529-5p, hsa-let-7b-5p, hsa-miR-6133, hsa-miR-1247-3p, hsa-miR-4653-3p, hsa-miR-16-5p, hsa-miR-17-5p, hsa-miR-6756-3p, hsa-miR-603,
hsa-miR-30a-5p, hsa-miR-4302, hsa-miR-8055, hsa-miR-5092, hsa-miR-4289, hsa-miR-584-3p, hsa-miR-6818-3p, hsa-miR-1-3p, hsa-miR-6858-5p, hsa-miR-27b-5p, hsa-miR-129-5p, hsa-miR-6733-5p, hsa-miR-4306, hsa-miR-27a-3p, hsa-miR-4267, hsa-miR-6130, hsa-miR-6814-5p, hsa-miR-4697-3p, hsa-miR-4424, hsa-miR-6732-3p, hsa-miR-877-5p, hsa-miR-186-5p, hsa-miR-3679-3p, hsa-miR-3689a-5p, hsa-miR-6499-3p,
hsa-miR-3681-3p, hsa-miR-6758-3p, hsa-miR-20a-5p, hsa-miR-3941, hsa-miR-181a-5p, hsa-miR-10b-3p, hsa-miR-30e-3p, hsa-miR-1304-3p, hsa-miR-2115-3p, hsa-miR-1910-3p, hsa-miR-4743-3p, hsa-miR-3159, hsa-miR-149-5p, hsa-miR-6731-5p, hsa-miR-378c, hsa-miR-5584-5p, hsa-miR-1226-3p, hsa-miR-4668-3p, hsa-miR-593-3p, hsa-miR-3150b-3p, hsa-miR-212-5p, hsa-miR-125b-5p, hsa-miR-5787, hsa-miR-155-5p, hsa-miR-3942-3p,
hsa-miR-30c-5p, hsa-miR-548g-5p, hsa-miR-548aw, hsa-miR-6776-5p, hsa-miR-539-3p, hsa-miR-2276-3p, hsa-miR-26b-5p, hsa-miR-6131, hsa-miR-519d-3p, hsa-miR-1306-5p, hsa-miR-9500, hsa-miR-3127-3p, hsa-miR-500b-3p, hsa-miR-6088, hsa-miR-191-3p, hsa-miR-659-3p, hsa-miR-636, hsa-miR-7110-3p, hsa-miR-4277, hsa-miR-4505, hsa-miR-362-5p, hsa-miR-5589-5p, hsa-miR-4510, hsa-miR-216a-5p, hsa-miR-93-5p,
hsa-miR-140-3p, hsa-miR-20b-5p, hsa-miR-6844, hsa-miR-141-5p, hsa-miR-548m, hsa-miR-329-3p, hsa-miR-4650-3p, hsa-miR-6807-5p, hsa-miR-4524a-3p, hsa-miR-619-5p, hsa-miR-4770, hsa-miR-6758-5p, hsa-miR-335-5p, hsa-miR-1468-3p, hsa-miR-1827, hsa-miR-4689, hsa-miR-3124-3p, hsa-miR-148a-3p, hsa-miR-324-5p, hsa-miR-27b-3p, hsa-miR-6129, hsa-miR-6127, hsa-miR-6862-3p, hsa-miR-548f-5p, hsa-miR-423-3p,
hsa-miR-122-5p, hsa-miR-3689f, hsa-let-7a-5p, hsa-miR-8485, hsa-miR-10b-5p, hsa-miR-4784, hsa-miR-484, hsa-miR-6746-5p, hsa-miR-8082, hsa-miR-4704-3p, hsa-miR-548x-5p, hsa-miR-6873-5p, hsa-miR-1237-3p, hsa-miR-548e-5p, hsa-miR-106b-5p, hsa-miR-5196-3p, hsa-miR-4451, hsa-miR-1286, hsa-miR-4644, hsa-miR-1277-5p, hsa-miR-4474-3p, hsa-miR-6888-5p, hsa-miR-6868-3p, hsa-miR-218-5p, hsa-miR-181d-5p,
hsa-miR-3689e, hsa-miR-361-5p, hsa-miR-181c-5p, hsa-miR-218-1-3p, hsa-miR-8085, hsa-miR-6741-3p, hsa-miR-5699-3p, hsa-miR-455-3p, hsa-miR-642a-5p, hsa-miR-1197, hsa-miR-6890-3p, hsa-miR-3201, hsa-miR-6511a-5p, hsa-miR-150-5p, hsa-miR-3682-3p, hsa-miR-377-3p, hsa-miR-148b-3p, hsa-miR-339-5p, hsa-miR-4262, hsa-miR-6817-3p, hsa-miR-95-5p, hsa-miR-4275, hsa-miR-5100, hsa-miR-6750-5p, hsa-miR-4708-5p,
hsa-miR-6514-3p, hsa-miR-4720-3p, hsa-miR-4649-3p
